focal adhesion assembly (GO:0048041)
Homo sapiens, miEAA, GO Annotations indirect mature

microRNAs (451):
hsa-let-7a-2-3p, hsa-let-7b-5p, hsa-let-7d-5p, hsa-let-7g-3p, hsa-miR-1-3p, hsa-miR-106b-5p, hsa-miR-10a-5p, hsa-miR-1178-3p, hsa-miR-1200, hsa-miR-1205, hsa-miR-1226-3p, hsa-miR-1227-3p, hsa-miR-1228-5p, hsa-miR-124-3p, hsa-miR-1247-5p, hsa-miR-1251-5p, hsa-miR-1252-5p, hsa-miR-1256, hsa-miR-1266-3p, hsa-miR-1273h-5p, hsa-miR-1283, hsa-miR-1287-5p, hsa-miR-1289, hsa-miR-1304-3p, hsa-miR-1305,
hsa-miR-130a-3p, hsa-miR-130b-3p, hsa-miR-132-3p, hsa-miR-1324, hsa-miR-133a-5p, hsa-miR-133b, hsa-miR-135a-5p, hsa-miR-135b-5p, hsa-miR-138-5p, hsa-miR-139-3p, hsa-miR-142-3p, hsa-miR-142-5p, hsa-miR-148a-3p, hsa-miR-148b-3p, hsa-miR-149-3p, hsa-miR-149-5p, hsa-miR-152-3p, hsa-miR-153-3p, hsa-miR-153-5p, hsa-miR-16-5p, hsa-miR-17-5p, hsa-miR-182-5p, hsa-miR-1825, hsa-miR-1827, hsa-miR-183-5p,
hsa-miR-185-5p, hsa-miR-186-5p, hsa-miR-18a-3p, hsa-miR-1908-5p, hsa-miR-1909-3p, hsa-miR-191-5p, hsa-miR-1910-3p, hsa-miR-192-5p, hsa-miR-193b-3p, hsa-miR-196a-5p, hsa-miR-196b-5p, hsa-miR-197-3p, hsa-miR-200a-3p, hsa-miR-200b-3p, hsa-miR-200c-3p, hsa-miR-203a-3p, hsa-miR-205-5p, hsa-miR-20a-5p, hsa-miR-20b-3p, hsa-miR-20b-5p, hsa-miR-21-5p, hsa-miR-210-3p, hsa-miR-2114-5p, hsa-miR-218-5p, hsa-miR-22-3p,
hsa-miR-222-3p, hsa-miR-223-5p, hsa-miR-2277-3p, hsa-miR-2278, hsa-miR-2392, hsa-miR-23b-3p, hsa-miR-24-3p, hsa-miR-2467-3p, hsa-miR-2467-5p, hsa-miR-2682-5p, hsa-miR-26b-5p, hsa-miR-27b-3p, hsa-miR-298, hsa-miR-29a-5p, hsa-miR-29b-2-5p, hsa-miR-29c-3p, hsa-miR-301a-3p, hsa-miR-301b-3p, hsa-miR-302b-5p, hsa-miR-302c-5p, hsa-miR-3074-5p, hsa-miR-30a-5p, hsa-miR-30b-3p, hsa-miR-30b-5p, hsa-miR-30c-1-3p,
hsa-miR-30c-2-3p, hsa-miR-30c-5p, hsa-miR-31-5p, hsa-miR-3119, hsa-miR-3122, hsa-miR-3124-3p, hsa-miR-3131, hsa-miR-3135b, hsa-miR-3140-5p, hsa-miR-3141, hsa-miR-3148, hsa-miR-3151-3p, hsa-miR-3160-3p, hsa-miR-3163, hsa-miR-3166, hsa-miR-3183, hsa-miR-3185, hsa-miR-3190-3p, hsa-miR-3192-3p, hsa-miR-3192-5p, hsa-miR-3198, hsa-miR-32-5p, hsa-miR-3202, hsa-miR-320a-3p, hsa-miR-329-3p,
hsa-miR-330-3p, hsa-miR-331-3p, hsa-miR-335-3p, hsa-miR-335-5p, hsa-miR-338-5p, hsa-miR-33a-5p, hsa-miR-33b-3p, hsa-miR-33b-5p, hsa-miR-340-5p, hsa-miR-34a-5p, hsa-miR-34b-3p, hsa-miR-34b-5p, hsa-miR-3612, hsa-miR-3614-5p, hsa-miR-3617-5p, hsa-miR-362-3p, hsa-miR-3622a-3p, hsa-miR-3622b-3p, hsa-miR-3648, hsa-miR-3666, hsa-miR-3679-3p, hsa-miR-3688-3p, hsa-miR-3689a-3p, hsa-miR-3689b-3p, hsa-miR-3689c,
hsa-miR-3690, hsa-miR-3691-3p, hsa-miR-3692-3p, hsa-miR-3692-5p, hsa-miR-374a-5p, hsa-miR-374b-5p, hsa-miR-378a-3p, hsa-miR-378b, hsa-miR-378c, hsa-miR-378d, hsa-miR-378e, hsa-miR-378f, hsa-miR-378h, hsa-miR-378i, hsa-miR-382-5p, hsa-miR-383-3p, hsa-miR-3911, hsa-miR-3913-5p, hsa-miR-3915, hsa-miR-3919, hsa-miR-3928-3p, hsa-miR-3935, hsa-miR-3940-5p, hsa-miR-3941, hsa-miR-3976,
hsa-miR-3978, hsa-miR-412-3p, hsa-miR-422a, hsa-miR-423-3p, hsa-miR-424-3p, hsa-miR-4252, hsa-miR-4257, hsa-miR-4269, hsa-miR-4287, hsa-miR-429, hsa-miR-4294, hsa-miR-4295, hsa-miR-4299, hsa-miR-4308, hsa-miR-4309, hsa-miR-4317, hsa-miR-4324, hsa-miR-4325, hsa-miR-4422, hsa-miR-4423-3p, hsa-miR-4446-5p, hsa-miR-4450, hsa-miR-4455, hsa-miR-4476, hsa-miR-448,
hsa-miR-4487, hsa-miR-4496, hsa-miR-4497, hsa-miR-449c-5p, hsa-miR-4507, hsa-miR-450a-1-3p, hsa-miR-450b-3p, hsa-miR-4514, hsa-miR-4520-2-3p, hsa-miR-4529-3p, hsa-miR-4533, hsa-miR-4535, hsa-miR-454-3p, hsa-miR-455-3p, hsa-miR-4635, hsa-miR-4642, hsa-miR-4649-3p, hsa-miR-4649-5p, hsa-miR-4659a-3p, hsa-miR-4659b-3p, hsa-miR-4666a-3p, hsa-miR-4668-5p, hsa-miR-4671-3p, hsa-miR-4672, hsa-miR-4685-3p,
hsa-miR-4692, hsa-miR-4705, hsa-miR-4706, hsa-miR-4709-3p, hsa-miR-4713-3p, hsa-miR-4713-5p, hsa-miR-4715-3p, hsa-miR-4717-3p, hsa-miR-4723-3p, hsa-miR-4728-3p, hsa-miR-4728-5p, hsa-miR-4733-3p, hsa-miR-4740-3p, hsa-miR-4743-5p, hsa-miR-4749-5p, hsa-miR-4755-5p, hsa-miR-4757-5p, hsa-miR-4762-3p, hsa-miR-4766-5p, hsa-miR-4768-3p, hsa-miR-4776-5p, hsa-miR-4778-3p, hsa-miR-4781-5p, hsa-miR-4785, hsa-miR-4786-5p,
hsa-miR-4802-3p, hsa-miR-483-3p, hsa-miR-484, hsa-miR-485-3p, hsa-miR-486-3p, hsa-miR-492, hsa-miR-495-3p, hsa-miR-495-5p, hsa-miR-5006-3p, hsa-miR-5087, hsa-miR-509-3p, hsa-miR-5093, hsa-miR-511-3p, hsa-miR-515-3p, hsa-miR-517-5p, hsa-miR-5197-3p, hsa-miR-519d-3p, hsa-miR-519e-3p, hsa-miR-539-3p, hsa-miR-541-5p, hsa-miR-542-3p, hsa-miR-544b, hsa-miR-548a-5p, hsa-miR-548aa, hsa-miR-548ab,
hsa-miR-548ad-3p, hsa-miR-548ad-5p, hsa-miR-548ae-3p, hsa-miR-548ae-5p, hsa-miR-548ah-3p, hsa-miR-548aj-3p, hsa-miR-548aj-5p, hsa-miR-548ak, hsa-miR-548am-3p, hsa-miR-548am-5p, hsa-miR-548ap-3p, hsa-miR-548ap-5p, hsa-miR-548aq-3p, hsa-miR-548aq-5p, hsa-miR-548ar-5p, hsa-miR-548as-3p, hsa-miR-548as-5p, hsa-miR-548at-3p, hsa-miR-548au-5p, hsa-miR-548av-5p, hsa-miR-548ay-3p, hsa-miR-548ay-5p, hsa-miR-548az-5p, hsa-miR-548b-5p, hsa-miR-548bb-5p,
hsa-miR-548c-3p, hsa-miR-548c-5p, hsa-miR-548d-5p, hsa-miR-548f-5p, hsa-miR-548g-5p, hsa-miR-548h-5p, hsa-miR-548i, hsa-miR-548j-3p, hsa-miR-548j-5p, hsa-miR-548k, hsa-miR-548l, hsa-miR-548m, hsa-miR-548o-5p, hsa-miR-548p, hsa-miR-548t-3p, hsa-miR-548t-5p, hsa-miR-548w, hsa-miR-548x-3p, hsa-miR-548x-5p, hsa-miR-548y, hsa-miR-558, hsa-miR-5582-3p, hsa-miR-5588-3p, hsa-miR-5589-3p, hsa-miR-559,
hsa-miR-5590-3p, hsa-miR-562, hsa-miR-5680, hsa-miR-5683, hsa-miR-5688, hsa-miR-5689, hsa-miR-5696, hsa-miR-574-3p, hsa-miR-576-3p, hsa-miR-578, hsa-miR-579-3p, hsa-miR-580-5p, hsa-miR-603, hsa-miR-609, hsa-miR-6125, hsa-miR-6131, hsa-miR-6132, hsa-miR-615-3p, hsa-miR-627-3p, hsa-miR-629-3p, hsa-miR-633, hsa-miR-638, hsa-miR-641, hsa-miR-646, hsa-miR-650,
hsa-miR-6500-3p, hsa-miR-6502-3p, hsa-miR-6503-3p, hsa-miR-6508-5p, hsa-miR-6511a-5p, hsa-miR-6513-5p, hsa-miR-6516-5p, hsa-miR-659-5p, hsa-miR-663a, hsa-miR-664b-3p, hsa-miR-671-3p, hsa-miR-6715b-5p, hsa-miR-6721-5p, hsa-miR-6722-3p, hsa-miR-6729-5p, hsa-miR-6740-5p, hsa-miR-6744-3p, hsa-miR-6753-5p, hsa-miR-6754-3p, hsa-miR-6765-3p, hsa-miR-6768-5p, hsa-miR-6769b-3p, hsa-miR-6772-5p, hsa-miR-6776-5p, hsa-miR-6778-3p,
hsa-miR-6779-5p, hsa-miR-6780a-5p, hsa-miR-6781-5p, hsa-miR-6785-5p, hsa-miR-6787-5p, hsa-miR-6788-5p, hsa-miR-6791-3p, hsa-miR-6795-3p, hsa-miR-6799-5p, hsa-miR-6801-3p, hsa-miR-6801-5p, hsa-miR-6808-5p, hsa-miR-6810-3p, hsa-miR-6817-3p, hsa-miR-6821-3p, hsa-miR-6823-5p, hsa-miR-6825-5p, hsa-miR-6826-3p, hsa-miR-6828-5p, hsa-miR-6829-3p, hsa-miR-6836-3p, hsa-miR-6836-5p, hsa-miR-6839-3p, hsa-miR-6845-3p, hsa-miR-6847-3p,
hsa-miR-6853-5p, hsa-miR-6861-3p, hsa-miR-6867-3p, hsa-miR-6869-3p, hsa-miR-6873-3p, hsa-miR-6875-3p, hsa-miR-6876-5p, hsa-miR-6877-5p, hsa-miR-6882-3p, hsa-miR-6883-3p, hsa-miR-6883-5p, hsa-miR-6887-3p, hsa-miR-6890-3p, hsa-miR-6892-3p, hsa-miR-6893-5p, hsa-miR-6895-3p, hsa-miR-7-5p, hsa-miR-7106-5p, hsa-miR-711, hsa-miR-7110-3p, hsa-miR-7152-5p, hsa-miR-7162-3p, hsa-miR-744-3p, hsa-miR-744-5p, hsa-miR-766-5p,
hsa-miR-769-3p, hsa-miR-769-5p, hsa-miR-7847-3p, hsa-miR-7849-3p, hsa-miR-7850-5p, hsa-miR-7977, hsa-miR-8054, hsa-miR-8062, hsa-miR-8065, hsa-miR-8067, hsa-miR-8083, hsa-miR-8084, hsa-miR-8086, hsa-miR-8485, hsa-miR-877-3p, hsa-miR-887-5p, hsa-miR-891a-3p, hsa-miR-9-5p, hsa-miR-92a-3p, hsa-miR-92b-3p, hsa-miR-93-3p, hsa-miR-93-5p, hsa-miR-935, hsa-miR-940, hsa-miR-96-3p,
hsa-miR-99a-5p
